Organism: Homo sapiens
Source: Harmonizome dataset TISSUES Text-mining Tissue Protein Expression Evidence Scores
Set type: tissue
Association: protein-tissue associations from automated text-mining of biomedical literature
Measurement: association by text-mining

Genes (178):
MSLNL, SRCIN1, URB1, NOTCH1, FGF8, LBX2, HOXA13, RWDD1, ALB, SHH, HOXD13, YIPF7, AR, ESX1, SESTD1, PITPNM1, FGF10, YIF1B, NUP85, TH, MSL3, RD3, ADA, ALX4, LBX1,
BMP4, PITRM1, MAB21L1, WTAP, GLDC, PARM1, MAMLD1, ALX3, WRNIP1, TES, ELF3, CD4, HFM1, ACOD1, TRAP1, BCS1L, ECI2, FBXO44, OXSM, CD248, CYP26B1, RNMT, TUB, MCAT, ALPP,
NDUFAB1, CAT, FOXF2, LHB, GLI3, TAC1, TNS2, GPC3, EPHA6, HOXC11, BMP7, HOXD1, NUP62, MGAT4C, DACT1, RPE, ATF3, ERCC6, AASDHPPT, ZFYVE1, SOSTDC1, TUBE1, GLB1, CYP26A1, MFRP,
WDFY2, HSPD1, PGRMC2, HOXB6, PPID, TSPO, HOXB9, MFF, SGTA, RARS1, RND1, STX6, TADA1, ALPG, ALPL, DTYMK, GNRH1, PTBP2, LBR, LYZ, CD209, PTGES3, STK10, TNF, GLI2,
CLEC3A, DBH, CALB1, LCN1, NPS, NELFCD, IL1B, BCL2A1, TLR2, CLEC2B, HOXA4, CLEC10A, FHL1, FOXF1, HOXB13, SHOX, ALDOC, LSP1, CALB2, FRY, TNNT1, ALDOB, SFTPA1, CBR1, TMEM54,
LHCGR, SPRY2, HSF2, ESR2, NPY, CPM, KLK1, VANGL2, SHC2, THBS4, CHD7, WNT2B, METTL13, EPHA7, ACTG2, ESR1, MEGF6, GATM, A2M, BGLAP, FGFR2, NDUFB9, MED28, MME, DLX1,
GH2, FTL, ALDH5A1, ALDOA, IL4, ZNF77, FTH1, DKK1, SALL1, IL18BP, SRY, SP8, ACP3, ACP2, PRRC2A, ARAF, HHAT, ADAM9, FYB1, IL31RA, CD79A, BMP2K, PPY, SP7, B4GALT5,
SETD1A, MAFB, HDAC11

Gene set: tubercle
The adult male dorsal surface of Schistosoma is covered in small bosses called tubercles that provide purchase against the blood vessel wall when the worm is crawling up the mesenteric veins carrying the female in its ventral groove. Each tubercle has a thin, 2-3 micron, covering of the syncytial tegument. Enclosed entirely within the tegument cytoplasm of the tubercle are a series of spines, made of actin, which assist in gripping the blood vessel. The tegument is normally closely apposed to the underlying circular muscle layer, and separated from it only by an extracellular matrix of collagen fibres. The tubercle is the exception, where the tegument is lifted up by numerous extensions of parenchymal cells. The parenchymal cell bodies lie below the muscle layers and send out narrow extensions of cytoplasm which insinuate between the muscles to form the packing for the tubercle. (BRENDA Tissue and Enzyme Source Ontology, BTO_0002173)
